GO term: T cell extravasation
Species: Sus scrofa
Database: Gene Ontology annotations
Description: The migration of a T cell from the blood vessels into the surrounding tissue.
Identifier: GO:0072683
Synonyms: T lymphocyte extravasation; T-cell extravasation; T-lymphocyte extravasation
Parent terms: is a cellular extravasation; is a T cell migration
Child terms with annotated genes: memory T cell extravasation (2)
Aspect: biological process
Evidence codes: IBA biological aspect of ancestor

Genes annotated directly (2):
- A0A8W4FHP1: involved in, IBA
- LOC102166402 (Xg glycoprotein (Xg blood group)): involved in, IBA

Further genes annotated to more specific terms (2):
- F11R (F11 receptor)
- ITGAL (integrin subunit alpha L)
